Organism: Homo sapiens
Source: MSigDB 2026.2.Hs, GO biological process

Members (1090):
AARS1, ABCF1, ACE, ACO1, ADARB2, AGO1, AGO2, AGO3, AGO4, AIRE, AJUBA, AKT1, AKT2, ALKBH1, ALKBH3, ALKBH5, ANG, ANGEL2, APEX1, APP, ARID5A, ATF4, ATG14, ATXN2, AXIN2,
BCDIN3D, BCL3, BCLAF1, BMP4, BOLL, BTG2, BZW1, BZW2, C1QBP, C8orf88, CACNA2D1-AS1, CACNG7, CALR, CAPRIN1, CARHSP1, CARMN, CAV1, CCL5, CD28, CDC37, CELF1, CELF4, CIRBP, CNBP, CNOT1,
CNOT10, CNOT11, CNOT12, CNOT2, CNOT3, CNOT4, CNOT6, CNOT6L, CNOT7, CNOT8, CNOT9, COA3, CPEB1, CPEB2, CPEB3, CPEB4, CRYZ, CSDC2, CSDE1, CSNK2A1, CTIF, CUL4A, CUL4B, CYFIP1, DAP,
DAPK1, DAPK3, DAPL1, DAZ1, DAZ2, DAZ3, DAZ4, DAZL, DCAF12, DCP1A, DCP1B, DCP2, DCPS, DDB1, DDX1, DDX25, DDX3X, DDX49, DDX6, DGCR8, DHFR, DHFRP1, DHX29, DHX36, DHX57,
DHX9, DICER1, DIO2, DIS3, DIS3L2, DKC1, DNAJC3, DND1, DNM3OS, DUS3L, DXO, E2F1, EDC3, EDC4, EEF1AKMT1, EEF1AKMT2, EEF2, EEF2K, EEF2KMT, EEFSEC, EIF1, EIF1B, EIF2A, EIF2AK1, EIF2AK2,
EIF2AK3, EIF2AK4, EIF2B1, EIF2B2, EIF2B3, EIF2B4, EIF2B5, EIF2S1, EIF2S2, EIF2S3, EIF3B, EIF3C, EIF3E, EIF3H, EIF3K, EIF4A1, EIF4A2, EIF4A3, EIF4B, EIF4E, EIF4E2, EIF4EBP1, EIF4EBP2, EIF4EBP3, EIF4ENIF1,
EIF4G1, EIF4G2, EIF4G3, EIF4H, EIF5, EIF5A, EIF5B, EIF6, ELAVL1, ELAVL4, ELOB, ELOC, ELP1, ELP2, ELP3, ELP4, ELP5, ELP6, ENC1, ENDOU, EPHA4, EPRS1, ERBB2, ETF1, FAM76B,
FASTK, FASTKD1, FASTKD2, FASTKD3, FASTKD4, FASTKD5, FBLL1, FMR1, FOCAD, FOXO3, FTO, FUS, FXR1, FXR2, GAPDH, GCN1, GCNT2, GDNF, GEMIN5, GIGYF1, GIGYF2, GRB7, GSPT1, GTSF1, GUF1,
GZMB, HABP4, HELZ, HELZ2, HHEX, HNF1A, HNRNPA0, HNRNPC, HNRNPD, HNRNPU, HOTTIP, HOXA10-AS, HOXB-AS3, HSPB1, HTATIP2, IFRD2, IGF2BP1, IGF2BP2, IGF2BP3, IGFBP5, IKBKE, IL6, ILF3, IMPACT, INPP5E,
IREB2, ITGA2, JMJD4, KHDRBS1, KHNYN, KHSRP, KLHL25, KRT13, KRT17, L1TD1, LARP1, LARP1B, LARP4, LARP4B, LIMD1, LIN28A, LIN28B, LINC-ROR, LRPPRC, LSM1, LSM14A, LSM2, LSM3, LSM4, LSM5,
LSM6, LSM7, MAEL, MALSU1, MAP3K20, MAPK14, MAPKAPK2, MAPKAPK5, MATR3, MEG3, MEIOC, METAP1, METAP2, METTL1, METTL14, METTL16, METTL18, METTL3, METTL4, METTL5, METTL8, MEX3D, MIF4GD, MIR1-1, MIR1-2,
MIR100, MIR101-1, MIR101-2, MIR103A1, MIR103A2, MIR103B1, MIR103B2, MIR105-1, MIR105-2, MIR106A, MIR106B, MIR107, MIR10A, MIR10B, MIR1178, MIR1180, MIR1181, MIR1183, MIR1185-1, MIR1185-2, MIR1197, MIR1207, MIR1208, MIR122, MIR1224,
MIR1225, MIR1226, MIR1227, MIR1237, MIR124-1, MIR124-2, MIR124-3, MIR1246, MIR1249, MIR1251, MIR1253, MIR1255B1, MIR125A, MIR125B1, MIR125B2, MIR126, MIR1260B, MIR1265, MIR127, MIR1271, MIR1275, MIR1277, MIR128-1, MIR1283-1, MIR1283-2,
MIR1287, MIR129-1, MIR129-2, MIR1296, MIR1298, MIR1302-2, MIR1302-4, MIR1302-5, MIR1306, MIR1307, MIR130A, MIR130B, MIR132, MIR133A1, MIR133A1HG, MIR133A2, MIR133B, MIR134, MIR135A1, MIR135A2, MIR135B, MIR136, MIR137, MIR137HG, MIR138-1,
MIR138-2, MIR139, MIR140, MIR141, MIR142, MIR143, MIR144, MIR145, MIR146A, MIR146B, MIR147A, MIR147B, MIR148A, MIR148B, MIR149, MIR150, MIR151A, MIR152, MIR153-1, MIR154, MIR155, MIR155HG, MIR15A, MIR15B, MIR16-1,
MIR16-2, MIR17, MIR181A1, MIR181A2, MIR181B1, MIR181B2, MIR181C, MIR181D, MIR182, MIR1827, MIR183, MIR184, MIR185, MIR186, MIR187, MIR188, MIR18A, MIR18B, MIR1908, MIR190A, MIR190B, MIR191, MIR1912, MIR192, MIR193A,
MIR193B, MIR194-1, MIR194-2, MIR195, MIR196A1, MIR196A2, MIR196B, MIR197, MIR198, MIR199A1, MIR199A2, MIR199B, MIR19A, MIR19B1, MIR19B2, MIR200A, MIR200B, MIR200C, MIR202, MIR203A, MIR203B, MIR204, MIR205, MIR206, MIR208A,
MIR208B, MIR20A, MIR20B, MIR21, MIR210, MIR211, MIR212, MIR214, MIR215, MIR216A, MIR216B, MIR217, MIR218-1, MIR218-2, MIR219A1, MIR219A2, MIR219B, MIR22, MIR221, MIR222, MIR223, MIR224, MIR2355, MIR23A, MIR23AHG,
MIR23B, MIR24-1, MIR24-2, MIR25, MIR26A1, MIR26A2, MIR26B, MIR27A, MIR27B, MIR28, MIR296, MIR298, MIR299, MIR29A, MIR29B1, MIR29B2, MIR29B2CHG, MIR29C, MIR300, MIR301A, MIR301B, MIR302A, MIR302B, MIR302C, MIR302D,
MIR302E, MIR3065, MIR3074, MIR30A, MIR30B, MIR30C1, MIR30C2, MIR30D, MIR30E, MIR31, MIR3120, MIR3142HG, MIR3148, MIR3173, MIR3179-2, MIR3180-2, MIR3180-3, MIR3180-4, MIR3180-5, MIR3184, MIR32, MIR320A, MIR320B1, MIR320B2, MIR320C1,
MIR320C2, MIR320D1, MIR320D2, MIR320E, MIR323A, MIR323B, MIR324, MIR326, MIR328, MIR329-1, MIR329-2, MIR330, MIR331, MIR335, MIR337, MIR338, MIR339, MIR33A, MIR33B, MIR340, MIR342, MIR345, MIR346, MIR34A, MIR34AHG,
MIR34B, MIR34BHG, MIR34C, MIR3529, MIR3591, MIR361, MIR3619, MIR362, MIR363, MIR365A, MIR3661, MIR367, MIR3677HG, MIR369, MIR370, MIR371A, MIR372, MIR373, MIR374A, MIR374B, MIR374C, MIR375, MIR376A2, MIR376B, MIR376C,
MIR377, MIR378A, MIR379, MIR381, MIR382, MIR383, MIR384, MIR3909, MIR409, MIR410, MIR411, MIR412, MIR422A, MIR423, MIR424, MIR425, MIR4286, MIR429, MIR432, MIR433, MIR448, MIR449A, MIR449B, MIR449C, MIR450A1,
MIR450A2, MIR450B, MIR4516, MIR451A, MIR451B, MIR452, MIR454, MIR455, MIR4632, MIR4686, MIR4691, MIR483, MIR484, MIR485, MIR486-1, MIR486-2, MIR487A, MIR487B, MIR488, MIR489, MIR490, MIR491, MIR492, MIR493, MIR494,
MIR495, MIR496, MIR497, MIR498, MIR499A, MIR499B, MIR500A, MIR500B, MIR501, MIR502, MIR503, MIR504, MIR505, MIR506, MIR508, MIR509-1, MIR511, MIR514A1, MIR515-1, MIR516A1, MIR516A2, MIR516B1, MIR516B2, MIR517A, MIR517B,
MIR517C, MIR518A1, MIR518A2, MIR518B, MIR518C, MIR518D, MIR518E, MIR518F, MIR519A1, MIR519A2, MIR519B, MIR519C, MIR519D, MIR519E, MIR520A, MIR520B, MIR520C, MIR520D, MIR520E, MIR520F, MIR520G, MIR520H, MIR521-1, MIR521-2, MIR522,
MIR523, MIR524, MIR525, MIR526A1, MIR526A2, MIR526B, MIR527, MIR532, MIR539, MIR541, MIR542, MIR543, MIR544A, MIR548A3, MIR548AA2, MIR548AJ2, MIR548AZ, MIR548C, MIR548D1, MIR548D2, MIR548H2, MIR548H3, MIR548H4, MIR548M, MIR548P,
MIR548X2, MIR549A, MIR550A1, MIR550A2, MIR550A3, MIR550B1, MIR550B2, MIR551A, MIR551B, MIR552, MIR553, MIR554, MIR556, MIR557, MIR558, MIR5588, MIR562, MIR563, MIR567, MIR569, MIR572, MIR573, MIR574, MIR575, MIR576,
MIR577, MIR578, MIR580, MIR581, MIR582, MIR583, MIR584, MIR586, MIR588, MIR589, MIR590, MIR592, MIR593, MIR595, MIR597, MIR599, MIR600, MIR601, MIR604, MIR605, MIR607, MIR608, MIR6086, MIR609, MIR611,
MIR612, MIR613, MIR615, MIR616, MIR618, MIR621, MIR624, MIR625, MIR626, MIR628, MIR631, MIR632, MIR633, MIR636, MIR638, MIR639, MIR640, MIR642A, MIR642B, MIR643, MIR644A, MIR648, MIR649, MIR650, MIR651,
MIR652, MIR653, MIR654, MIR655, MIR656, MIR657, MIR659, MIR660, MIR661, MIR662, MIR663A, MIR663B, MIR665, MIR668, MIR671, MIR675, MIR676, MIR7-1, MIR7-2, MIR7-3, MIR708, MIR711, MIR744, MIR758, MIR760,
MIR761, MIR764, MIR765, MIR766, MIR767, MIR769, MIR770, MIR802, MIR873, MIR874, MIR875, MIR876, MIR877, MIR885, MIR887, MIR889, MIR891A, MIR891B, MIR892B, MIR9-1, MIR9-2, MIR9-2HG, MIR9-3, MIR920, MIR922,
MIR924, MIR92A1, MIR92A2, MIR92B, MIR93, MIR934, MIR935, MIR936, MIR937, MIR938, MIR939, MIR940, MIR942, MIR944, MIR96, MIR98, MIR99A, MIR99B, MIRLET7A1, MIRLET7A2, MIRLET7A3, MIRLET7B, MIRLET7BHG, MIRLET7C, MIRLET7D,
MIRLET7E, MIRLET7F1, MIRLET7F2, MIRLET7G, MIRLET7I, MIURF, MOV10, MOV10L1, MPV17L2, MRPL1, MRPL13, MRPL4, MSI1, MSI2, MTG1, MTG2, MTOR, MTPN, MYD88, NAF1, NANOS1, NANOS2, NANOS3, NAT10, NCBP1,
NCBP2, NCBP3, NCK1, NCK2, NEAT1, NEURL1, NFAT5, NIBAN1, NICOL1, NMNAT2, NOCT, NOLC1, NORAD, NPM1, NRDE2, NSUN2, NSUN3, NSUN5, NT5C3B, NUCLEOLIN, NUDT21, NYNRIN, OGFOD1, OGT, OIP5-AS1,
OTUD6B, PABPC1, PABPC1L, PABPC1L2A, PABPC1L2B, PABPC3, PABPC4, PABPC4L, PABPC5, PABPN1, PABPN1L, PAIP1, PAIP2, PAIP2B, PAN2, PAN3, PARN, PARP16, PARP9, PASK, PATL1, PATL2, PCBP4, PCIF1, PDE12,
PER1, PHAX, PIAS4, PINK1, PIWIL1, PIWIL2, PKM, PKP1, PLD1, PLEKHN1, PLXNB2, PML, PNLDC1, PNN, PNPT1, POLDIP3, PPP1CA, PPP1R15A, PRAME-AS, PRG3, PRKCA, PRKCD, PRKCH, PRKDC, PRMT1,
PRR16, PRRC2A, PRRC2B, PRRC2C, PTENP1-AS, PUM1, PUM2, PUM3, PURA, PURB, PUS7, PYM1, QKI, QTGAL, QTMAN, RACK1, RAN, RARA, RBM24, RBM3, RBM33, RBM38, RBM4, RBM47, RBM4B,
RBMS1, RBMS2, RBMS3, RBX1, RC3H1, RC3H2, RGS2, RIDA, RIPK1, RMND1, RNF139, RNH1, ROCK1, ROCK2, RPL10, RPL13A, RPL26, RPL5, RPS27L, RPS3, RPS4X, RPS6KA1, RPS6KA3, RPS6KB1, RPS6KB2,
RPUSD3, RPUSD4, SAMD4A, SAMD4B, SARS1, SCRIB, SECISBP2, SECISBP2L, SELENOT, SENP1, SEPSECS, SERBP1, SESN2, SH3BGRL, SHFL, SHMT1, SHMT2, SLC11A1, SLC6A6, SMAD5-AS1, SMYD5, SNIP1, SNW1, SPACA6-AS1, SPOUT1,
SRP9, SRSF1, SSB, STAT3, STAU1, SURMIR, SYNCRIP, TACO1, TAF15, TARDBP, TCOF1, TDRD7, TENT2, TENT4A, TENT4B, TENT5A, TENT5B, TENT5C, TENT5D, TGFB1, THBS1, THORLNC, THRAP3, TIA1, TIAL1,
TIFAB, TIRAP, TNRC6A, TNRC6B, TNRC6C, TOB1, TPR, TRAF2, TRAF3IP2, TRAF5, TRAP1, TRDMT1, TRIM71, TRNAU1AP, TRUB1, TRUB2, TSN, TSNAX, TUSC8, TUT1, TUT4, TUT7, TYMS, UCN, UHMK1,
UNK, UPF1, UPF3A, UPF3B, UQCC2, USP16, VIM, VIP, WT1, WTIP, XPO5, XRN1, YBX1, YBX2, YBX3, YTHDC1, YTHDF1, YTHDF2, YTHDF3, ZAR1, ZAR1L, ZC3H10, ZC3H12A, ZC3H12B, ZC3H12C,
ZC3H12D, ZC3H14, ZC3H18, ZC3H7A, ZC3H7B, ZCCHC13, ZCCHC17, ZCCHC4, ZFP36, ZFP36L1, ZFP36L2, ZNF385A, ZNF540, ZNF598, ZSWIM8

Gene set: GOBP_POST_TRANSCRIPTIONAL_REGULATION_OF_GENE_EXPRESSION
post-transcriptional regulation of gene expression
Exact source: GO:0010608
